Organism: Mus musculus
Source: Alliance of Genome Resources curated wild-type expression (part 3 of 4)
Aspect: anatomical structure
Further genes annotated only to more specific terms: 650

Genes expressed here, continued:
- Cdh22: (TS17, RNA in situ) PMID:10398531; (TS19, RNA in situ) PMID:16602821
- Kctd18: (TS19, RNA in situ) PMID:16602821
- Homer1: (TS19, RNA in situ) PMID:16602821
- Col6a1: (TS17, RNA in situ) PMID:12466854
- Tubg2: (TS15, immunohistochemistry) PMID:28263766; (TS14, immunohistochemistry) PMID:28263766
- Twist1: (TS19, RNA in situ) PMID:16602821
- Fgf8: (TS17, RNA in situ) PMID:9415428
- Lrig3: (TS19, RNA in situ) PMID:16602821; (TS17, RNA in situ) PMID:18848646
- Prps2: (TS19, RNA in situ) PMID:16602821
- Atp5f1b: (TS19, RNA in situ) PMID:16602821
- Slc12a5: (TS16, immunohistochemistry) PMID:23044470; (TS17, RNA in situ) PMID:14648690; 2 more
- Trim28: (TS19, RNA in situ) PMID:16602821
- Krtap12-1: (TS17, RNA in situ) PMID:12466854
- Gli1: (TS15, RNA in situ) PMID:8150204; (TS15, RNA in situ) PMID:28263766; 5 more
- Cpeb4: (TS19, knock-in reporter) PMID:27381259
- Hoxa5: (TS14, RNA in situ) PMID:2891502; (TS15, RNA in situ) PMID:2891502
- Wdr13: (TS19, RNA in situ) PMID:16602821
- Oprm1: (TS19, RNA in situ) PMID:9502813
- Tmx4: (TS17, RNA in situ) PMID:19026994
- Neurog2 (neurogenin 2): (TS17, RNA in situ) PMID:16193498; (TS17, RNA in situ) PMID:19618476; 9 more
- Hgf: (TS19, RNA in situ) PMID:16602821
- Ntn3: (TS19, RNA in situ) PMID:10366627
- Maoa: (TS19, RNA in situ) PMID:16602821
- Celsr3: (TS19, RNA in situ) PMID:16602821; (TS17, RNA in situ) PMID:16487141
- Alk: (TS19, RNA in situ) PMID:16458083; (TS17, immunohistochemistry) PMID:16458083
- Pemt: (TS19, RNA in situ) PMID:16602821
- Fer: (TS19, RNA in situ) PMID:16602821
- Mir219a-2: (TS15, RNA in situ) PMID:26212661; (TS15, RNA in situ) PMID:16369549; 1 more
- Icam2: (TS19, RNA in situ) PMID:16602821
- Tspan7: (TS19, RNA in situ) PMID:16602821
- Hacl1: (TS19, RNA in situ) PMID:16602821
- Myo1b: (TS19, RNA in situ) PMID:16602821
- Npy5r: (TS19, RNA in situ) PMID:16602821
- Tmem33: (TS19, RNA in situ) PMID:16602821
- Nppc: (TS17, RNA in situ) PMID:19805191
- Ptprs: (TS19, RNA in situ) PMID:16602821
- Gstp1: (TS19, RNA in situ) PMID:16602821
- Morc3: (TS17, RNA in situ) PMID:12466854
- Uso1: (TS19, RNA in situ) PMID:16602821
- Slc13a3: (TS19, RNA in situ) PMID:16602821
- Dnmt3a: (TS19, RNA in situ) PMID:16602821
- Pofut2 (protein O-fucosyltransferase 2): (TS17, RNA in situ) PMID:12466854
- Noct: (TS19, RNA in situ) PMID:16602821
- Ankrd54: (TS19, RNA in situ) PMID:16602821
- Cacna1h: (TS17, RNA in situ) PMID:19026994
- Mycn: (TS19, RNA in situ) PMID:16602821
- Aldh6a1: (TS19, RNA in situ) PMID:16602821
- Pcdhb8: (TS17, RT-PCR) PMID:18279309
- Sik1: (TS17, RNA in situ) PMID:12466854
- Abhd4: (TS19, RNA in situ) PMID:16602821
- Slc1a3 (solute carrier family 1 (glial high affinity glutamate transporter), member 3): (TS19, immunohistochemistry) PMID:9364068
- Maob: (TS19, RNA in situ) PMID:16602821
- Agap1: (TS19, RNA in situ) PMID:16602821
- Alkbh1: (TS15, RNA in situ) PMID:21072209
- Fem1b: (TS19, RNA in situ) PMID:16602821
- Ddr2: (TS19, RNA in situ) PMID:16602821
- Cit: (TS19, RNA in situ) PMID:16602821
- Dhx57: (TS19, RNA in situ) PMID:16602821
- Mab21l2: (TS17, RNA in situ) PMID:10556287
- Pou5f1: (TS19, RNA in situ) PMID:16602821
- Myo5a: (TS19, RNA in situ) PMID:16602821
- Sox17: (TS19, RNA in situ) PMID:16602821
- Ndufb11: (TS17, RNA in situ) PMID:16962385; (TS15, RNA in situ) PMID:16962385; 1 more
- Otx1: (TS19, RNA in situ) PMID:16602821
- Nrcam: (TS18, immunohistochemistry) PMID:10409510
- Casp6: (TS19, RNA in situ) PMID:16602821
- Foxp1: (TS19, RNA in situ) PMID:12711548; (TS15, RNA in situ) PMID:12711548
- Ppih: (TS19, RNA in situ) PMID:16602821
- Apcdd1 (adenomatosis polyposis coli down-regulated 1): (TS19, RNA in situ) PMID:22500632
- Sost: (TS19, knock-in reporter) PMID:23994639
- Rheb: (TS19, RNA in situ) PMID:16602821
- Dgkq: (TS19, RNA in situ) PMID:16602821; (TS19, immunohistochemistry) PMID:24079595
- Ythdf1 (YTH N6-methyladenosine RNA binding protein 1): (TS17, western) PMID:30843071; (TS19, western) PMID:30843071
- Smarcb1: (TS19, RNA in situ) PMID:11095756
- Calu: (TS19, RNA in situ) PMID:16602821
- Sp8: (TS14, RNA in situ) PMID:14526104; (TS17, RNA in situ) PMID:14526104
- Srgap3: (TS19, RNA in situ) PMID:16602821; (TS19, RNA in situ) PMID:19137586; 1 more
- Plekhb1: (TS19, RNA in situ) PMID:16602821
- Chic1: (TS19, RNA in situ) PMID:16602821
- Sox12: (TS13, RNA in situ) PMID:20596238; (TS15, RNA in situ) PMID:20596238
- Tspan14: (TS19, RNA in situ) PMID:16602821
- Usp27x: (TS19, RNA in situ) PMID:16602821
- Col20a1: (TS19, RNA in situ) PMID:16602821
- Vcan: (TS19, RNA in situ) PMID:16602821
- Trim2: (TS16, RNA in situ) PMID:15618518; (TS19, RNA in situ) PMID:16602821
- Nckipsd (NCK interacting protein with SH3 domain): (TS19, RNA in situ) PMID:16602821
- Cbs: (TS17, RNA in situ) PMID:12466854
- Macroh2a1: (TS19, RNA in situ) PMID:16602821
- Wnt3: (TS17, RNA in situ) PMID:9858722; (TS15, RNA in situ) PMID:1363370
- Lepr: (TS19, RNA in situ) PMID:16602821
- Tgfbr1: (TS19, immunohistochemistry) PMID:9879710
- Trim21: (TS19, RNA in situ) PMID:16602821
- Cnn2 (calponin 2): (TS19, RNA in situ) PMID:16602821
- Erdr1x: (TS19, RNA in situ) PMID:16602821
- Eif3a: (TS19, RNA in situ) PMID:16602821
- Dnm1 (dynamin 1): (TS17, RT-PCR) PMID:10398046; (TS17, western) PMID:10398046
- Avpr1a (arginine vasopressin receptor 1A): (TS19, RNA in situ) PMID:16602821
- Zfp945: (TS19, RNA in situ) PMID:16602821
- Myo7a: (TS19, RNA in situ) PMID:16602821
- Krtap3-3: (TS19, RNA in situ) PMID:16602821
- Olig1: (TS19, RNA in situ) PMID:16602821; (TS15, RNA in situ) PMID:10719889
- Pcdh12: (TS19, RNA in situ) PMID:16602821
- Rfx4: (TS15, RNA in situ) PMID:12925582; (TS17, RNA in situ) PMID:15618518
- Notch1: (TS16, RNA in situ) PMID:1764995; (TS19, RNA in situ) PMID:15019995; 5 more
- Mir92-1: (TS19, RNA in situ) PMID:30578296
- Igf2bp3: (TS19, immunohistochemistry) PMID:27385015
- Hhex: (TS19, RNA in situ) PMID:16602821
- Map1b (microtubule-associated protein 1B): (TS19, RNA in situ) PMID:16602821
- Prdx2: (TS19, immunohistochemistry) PMID:25975898; (TS17, immunohistochemistry) PMID:25975898
- Slc23a2: (TS19, RNA in situ) PMID:16602821
- Bclaf3: (TS19, RNA in situ) PMID:16602821
- Map3k2: (TS19, RNA in situ) PMID:16602821
- Hdac5: (TS19, RNA in situ) PMID:16602821
- Cdkn1a: (TS19, RNA in situ) PMID:16602821; (TS17, immunohistochemistry) PMID:33575260; 1 more
- Dnm2: (TS17, RT-PCR) PMID:10398046; (TS19, RNA in situ) PMID:16602821
- Rptor: (TS19, RNA in situ) PMID:16602821
- Mbd2: (TS19, RNA in situ) PMID:16602821
- Map2k4: (TS19, RNA in situ) PMID:10095085
- Nedd4: (TS19, knock-in reporter) PMID:19345204; (TS19, RT-PCR) PMID:19164599
- Adrb3: (TS19, RNA in situ) PMID:16602821
- T: (TS17, RNA in situ) PMID:9415428
- Fabp7: (TS17, RNA in situ) PMID:7956838
- Mras: (TS19, RNA in situ) PMID:18977283
- Sstr1: (TS19, RNA in situ) PMID:16602821
- Ahctf1: (TS19, RNA in situ) PMID:16602821
- Galnt5: (TS19, RNA in situ) PMID:16602821
- Samsn1: (TS17, RNA in situ) PMID:12466854
- Park7: (TS19, RNA in situ) PMID:16602821
- Bin1: (TS19, RNA in situ) PMID:16602821
- Lims1: (TS19, RNA in situ) PMID:16602821
- Unc13b: (TS19, RNA in situ) PMID:16602821
- Eif4e3: (TS19, RNA in situ) PMID:16602821
- Cldn1: (TS19, RNA in situ) PMID:16602821
- Bcl2: (TS17, immunohistochemistry) PMID:8030757
- Nanos1: (TS19, RNA in situ) PMID:16602821
- Ccr5 (C-C motif chemokine receptor 5): (TS19, RNA in situ) PMID:16602821
- Adcy2: (TS19, RNA in situ) PMID:16602821
- Mx2: (TS17, RNA in situ) PMID:12466854
- Dusp11: (TS19, RNA in situ) PMID:16602821
- Grhl1: (TS19, RNA in situ) PMID:16602821
- Ntrk2: (TS15, RNA in situ) PMID:2171894; (TS19, RNA in situ) PMID:16602821; 1 more
- Atg12: (TS19, RNA in situ) PMID:16602821
- Hlcs: (TS17, RNA in situ) PMID:12466854
- Tph2: (TS19, RNA in situ) PMID:16602821
- Krit1 (KRIT1, ankyrin repeat containing): (TS19, RNA in situ) PMID:16602821
- Bdkrb2: (TS19, RNA in situ) PMID:23132855
- Fgf15 (fibroblast growth factor 15): (TS15, RNA in situ) PMID:9310317; (TS13, RNA in situ) PMID:9310317
- Rbp1: (TS17, RNA in situ) PMID:8563020; (TS19, RNA in situ) PMID:16602821
- Gnaq: (TS19, RNA in situ) PMID:16602821
- Scrt2: (TS19, RNA in situ) PMID:16602821; (TS17, RNA in situ) PMID:16773660
- Htr3a: (TS19, RNA in situ) PMID:16602821
- Sncg (synuclein, gamma): (TS19, RNA in situ) PMID:16602821
- Evx2: (TS17, RNA in situ) PMID:15618518; (TS18, RNA in situ) PMID:15618518; 1 more
- Nedd4l: (TS19, RNA in situ) PMID:16602821
- Tnk2: (TS19, RNA in situ) PMID:16602821
- Ppm1e: (TS19, RNA in situ) PMID:16602821
- Fzd10: (TS17, RNA in situ) PMID:19056517
- Smad2: (TS15, RNA in situ) PMID:9566949; (TS17, RNA in situ) PMID:9566949
- Itsn1: (TS17, RNA in situ) PMID:12466854
- Ppp2cb: (TS19, RNA in situ) PMID:16602821
- Cdc42ep1: (TS19, RNA in situ) PMID:16602821
- Epha5: (TS11, RNA in situ) PMID:9221918; (TS15, RNA in situ) PMID:9221918; 5 more
- Hmga1: (TS17, RNA in situ) PMID:8957086
- G2e3: (TS17, knock-in reporter) PMID:18511420
- Tmed4: (TS19, RNA in situ) PMID:16602821
- Elf3: (TS19, RNA in situ) PMID:16602821
- Racgap1: (TS15, RNA in situ) PMID:11287179
- Axin2: (TS19, RNA in situ) PMID:12798297
- Tmem109 (transmembrane protein 109): (TS19, RNA in situ) PMID:16602821
- Gaa: (TS19, RNA in situ) PMID:16602821
- Pclo: (TS19, RNA in situ) PMID:16602821
- Sirpa: (TS19, RNA in situ) PMID:16602821
- Trim9: (TS19, RNA in situ) PMID:16602821
- Pyroxd1: (TS19, RNA in situ) PMID:16602821
- Brpf1: (TS16, knock-in reporter) PMID:24646517
- Aldh1l1: (TS15, immunohistochemistry) PMID:17111379; (TS19, immunohistochemistry) PMID:17111379
- Sema3f: (TS19, RNA in situ) PMID:9875739
- Fem1a: (TS19, RNA in situ) PMID:16602821
- Cfap298: (TS17, RNA in situ) PMID:12466854
- Rab18: (TS19, RNA in situ) PMID:16602821
- Cxcl13: (TS19, RNA in situ) PMID:16602821
- Sema4a: (TS19, RNA in situ) PMID:16602821; (TS19, RNA in situ) PMID:8812066
- Foxp3: (TS19, RNA in situ) PMID:16602821
- Rtl1: (TS17, RT-PCR) PMID:33484574
- Gmppa: (TS19, RNA in situ) PMID:16602821
- Slc16a3: (TS19, RNA in situ) PMID:16602821
- Sox8 (SRY (sex determining region Y)-box 8): (TS17, knock-in reporter) PMID:19638316; (TS17, RNA in situ) PMID:10684944
- D630045J12Rik: (TS19, RNA in situ) PMID:16602821
- Camk1: (TS19, RNA in situ) PMID:16602821
- Cacna1c: (TS17, immunohistochemistry) PMID:15108317
- Lhx1: (TS19, immunohistochemistry) PMID:11944941; (TS19, immunohistochemistry) PMID:9315901; 10 more
- Omp: (TS19, RNA in situ) PMID:16602821
- Zfp536: (TS17, RNA in situ) PMID:19398580; (TS15, RNA in situ) PMID:19398580; 1 more
- Plxna3: (TS19, RNA in situ) PMID:16602821
- Ephb1: (TS19, RNA in situ) PMID:16602821
- Pfkfb4: (TS19, RNA in situ) PMID:16602821
- Stx4a: (TS19, RNA in situ) PMID:16602821
- Amfr: (TS15, RNA in situ) PMID:18537943; (TS19, RNA in situ) PMID:18537943; 2 more
- Gbx2: (TS15, RNA in situ) PMID:21930923; (TS15, RNA in situ) PMID:14745958; 7 more
- Hes1: (TS19, RNA in situ) PMID:16602821; (TS19, RNA in situ) PMID:15019995; 1 more
- Paxbp1: (TS17, RNA in situ) PMID:12466854
- Phrf1: (TS17, RNA in situ) PMID:19026994
- Zbtb16: (TS16, RNA in situ) PMID:7623123; (TS17, RNA in situ) PMID:8541544
- Mir9-1: (TS17, RNA in situ) PMID:16369549
- Cap1: (TS19, RNA in situ) PMID:16602821
- Farp2 (FERM, RhoGEF and pleckstrin domain protein 2): (TS19, RNA in situ) PMID:16602821
- Islr2: (TS19, RNA in situ) PMID:16378755; (TS17, RNA in situ) PMID:18848646
- Dbnl: (TS19, RNA in situ) PMID:16602821
- Src: (TS17, immunohistochemistry); (TS19, immunohistochemistry) PMID:19447091
- Rnaseh1: (TS19, RNA in situ) PMID:16602821
- Igdcc3: (TS17, knock-in reporter) PMID:11486040; (TS19, RNA in situ) PMID:16602821; 2 more
- Evx1 (even-skipped homeobox 1): (TS17, RNA in situ) PMID:9415428; (TS17, RNA in situ) PMID:9315901; 2 more
- Mapkbp1: (TS19, RNA in situ) PMID:16602821
- Lgr5: (TS17, RNA in situ) PMID:9920770; (TS19, RNA in situ) PMID:9920770
- Sertm2: (TS17, RT-PCR) PMID:40108406; (TS15, RNA in situ) PMID:40108406
- Chrd: (TS19, RNA in situ) PMID:16602821
- Sema3a: (TS19, RNA in situ) PMID:7748562; (TS19, RNA in situ) PMID:7748561; 1 more
- Dock10: (TS19, RNA in situ) PMID:16602821
- Sin3b: (TS19, RNA in situ) PMID:16602821
- Peg12: (TS19, RNA in situ) PMID:10534617
- Fam193b: (TS19, RNA in situ) PMID:16602821
- Bcr: (TS17, RNA in situ) PMID:19026994
- Cpsf4l: (TS19, RNA in situ) PMID:16602821
- Suv39h1: (TS19, RNA in situ) PMID:16602821
- Camk2a: (TS19, RNA in situ) PMID:16602821
- Ndfip1: (TS19, immunohistochemistry) PMID:30893602; (TS17, immunohistochemistry) PMID:30893602; 2 more
- Btbd8: (TS19, RNA in situ) PMID:16602821
- Ccl2: (TS19, RNA in situ) PMID:16602821
- Scg2: (TS19, RNA in situ) PMID:16602821
- Btg1: (TS19, RNA in situ) PMID:16602821
- Ifnar1: (TS17, RNA in situ) PMID:12466854; (TS19, RNA in situ) PMID:16602821
- Lmx1a: (TS15, RNA in situ) PMID:24146773; (TS17, RNA in situ) PMID:24146773; 3 more
- Dscaml1: (TS19, RNA in situ) PMID:12051741
- Habp4: (TS19, RNA in situ) PMID:16602821
- Ddx17 (DEAD box helicase 17): (TS19, RNA in situ) PMID:16602821
- Asah1: (TS19, RNA in situ) PMID:16602821
- Stradb: (TS19, RNA in situ) PMID:16602821
- Zfp40: (TS17, RNA in situ) PMID:8432396
- Epcam: (TS19, RNA in situ) PMID:16602821
- BC005537: (TS19, RNA in situ) PMID:16602821
- Pitpnc1: (TS19, RNA in situ) PMID:16602821
- Cdkn2a: (TS17, immunohistochemistry) PMID:33575260; (TS19, RNA in situ) PMID:16602821
- Adar (adenosine deaminase, RNA-specific): (TS19, RNA in situ) PMID:16602821
- Cux1: (TS19, RNA in situ) PMID:16602821
- Mpdz: (TS19, RNA in situ) PMID:16602821
- 9630010G10Rik: (TS19, RNA in situ) PMID:16602821
- Rb1: (TS13, RNA in situ) PMID:9150384; (TS15, RNA in situ) PMID:9150384
- Atp1a3: (TS17, RNA in situ) PMID:8203495
- Sema3c (sema domain, immunoglobulin domain (Ig), short basic domain, secreted, (semaphorin) 3C): (TS19, RNA in situ) PMID:16602821; (TS19, RNA in situ) PMID:7748561; 1 more
- Ntrk3: (TS15, immunohistochemistry) PMID:8841198; (TS17, RNA in situ) PMID:18848646; 1 more
- Sprr2a1: (TS19, RNA in situ) PMID:16602821
- Mapk8: (TS18, immunohistochemistry) PMID:23223444
- Blk: (TS17, immunohistochemistry)
- Gabra6: (TS19, RNA in situ) PMID:16602821
- Mfap2: (TS19, RNA in situ) PMID:16602821
- Plxnc1: (TS19, RNA in situ) PMID:16602821
- Mif: (TS19, RNA in situ) PMID:16602821
- Krtap11-1: (TS17, RNA in situ) PMID:12466854
- Cdh2: (TS17, immunohistochemistry) PMID:22542185
- Clip3: (TS19, RNA in situ) PMID:23482493
- Tnfsf10: (TS19, RNA in situ) PMID:16602821
- Rfxank: (TS19, RNA in situ) PMID:16602821
- Sox14: (TS19, RNA in situ) PMID:10830911; (TS19, RNA in situ) PMID:10723729; 1 more
- Prox1: (TS17, RNA in situ) PMID:15618518; (TS17, RNA in situ) PMID:7908825; 3 more
- Ncor1: (TS19, RNA in situ) PMID:16602821
- Mcm2: (TS15, RNA in situ) PMID:24146773; (TS19, RNA in situ) PMID:24146773
- Esrrg: (TS13, knock-in reporter) PMID:17618853; (TS16, RNA in situ) PMID:15618518; 2 more
- Aspa: (TS19, RNA in situ) PMID:16602821
- Barhl1: (TS15, RNA in situ) PMID:24146773; (TS17, RNA in situ) PMID:15618518; 5 more
- Rps6ka1: (TS19, RNA in situ) PMID:16602821
- Trpv3: (TS19, RNA in situ) PMID:16602821
- Gphn: (TS19, RNA in situ) PMID:16602821
- Trim44: (TS19, RNA in situ) PMID:16602821
- Gal3st1: (TS19, RT-PCR) PMID:14730700
- Slc35h1: (TS19, RNA in situ) PMID:16602821
- Tal1: (TS17, RNA in situ) PMID:15618518; (TS16, RNA in situ) PMID:15618518
- Med1: (TS19, RNA in situ) PMID:16602821
- Bmp1: (TS19, RNA in situ) PMID:16602821
- Hoxd3: (TS15, RNA in situ) PMID:10079220; (TS17, RNA in situ) PMID:15618518
- Daam1: (TS17, RNA in situ) PMID:15533824
- Nnat: (TS19, RNA in situ) PMID:16602821
- Enpp1: (TS19, RNA in situ) PMID:16602821
- Nrp1: (TS17, RNA in situ) PMID:9331348; (TS19, RNA in situ) PMID:16602821
- Jph4: (TS19, RNA in situ) PMID:16602821
- Naip5: (TS19, RNA in situ) PMID:16602821
- Zfp322a: (TS19, RNA in situ) PMID:16602821
- Pcdhb1: (TS17, RT-PCR) PMID:18279309
- Atr: (TS19, RNA in situ) PMID:16602821
- Nhlrc2: (TS19, RNA in situ) PMID:16602821
- Efna2: (TS19, RNA in situ) PMID:16602821
- Pxdn: (TS17, RNA in situ) PMID:18848646
- Trib1: (TS19, RNA in situ) PMID:16602821
- Mtcl1: (TS13, RNA in situ) PMID:14613977; (TS15, RNA in situ) PMID:14613977; 1 more
- Itsn2: (TS19, RNA in situ) PMID:16602821
- Gng7: (TS19, RNA in situ) PMID:16602821
- Gsk3b: (TS19, immunohistochemistry) PMID:18367611; (TS19, RNA in situ) PMID:16602821
- Lbx1: (TS17, immunohistochemistry) PMID:31787878; (TS17, RNA in situ) PMID:8645601
- Crhr2 (corticotropin releasing hormone receptor 2): (TS19, RNA in situ) PMID:16602821
- Cln8: (TS19, RNA in situ) PMID:16602821
- Cep164: (TS17, knock-in reporter) PMID:31990917; (TS15, knock-in reporter) PMID:31990917
- Gclm: (TS16, RNA in situ) PMID:11933164
- Crygb: (TS19, RNA in situ) PMID:16602821
- Atg4d: (TS19, RNA in situ) PMID:16602821
- Ppp2r2d: (TS19, RNA in situ) PMID:16602821
- Ntrk1: (TS17, RNA in situ) PMID:18848646; (TS19, RNA in situ) PMID:16602821
- Atp5mf: (TS19, RNA in situ) PMID:16602821
- Hnrnpd (heterogeneous nuclear ribonucleoprotein D): (TS19, RNA in situ) PMID:16602821
- Sox4: (TS19, immunohistochemistry) PMID:20646169; (TS17, immunohistochemistry) PMID:20646169; 4 more
- Mndal: (TS19, RNA in situ) PMID:16602821
- Nsmf: (TS19, RNA in situ) PMID:16602821
- Cdkn2b: (TS19, RNA in situ) PMID:16602821
- Krt18: (TS19, RNA in situ) PMID:16602821
- Wdr4: (TS17, RNA in situ) PMID:12466854
- Zbtb20: (TS19, RNA in situ) PMID:16602821
- S1pr2 (sphingosine-1-phosphate receptor 2): (TS19, RNA in situ) PMID:16602821
- Nrp2: (TS17, RNA in situ) PMID:9331348; (TS19, RNA in situ) PMID:16602821; 2 more
- Aff3: (TS19, RNA in situ) PMID:16602821
- Adsl: (TS19, RNA in situ) PMID:16602821
- Ly6h: (TS19, RNA in situ) PMID:16602821
- Hoxa10: (TS17, RNA in situ) PMID:15618518; (TS16, RNA in situ) PMID:15618518; 1 more
- Hoxd9: (TS19, RNA in situ) PMID:24146773
- Nuak1: (TS15, knock-in reporter) PMID:16715502; (TS15, RNA in situ) PMID:16715502
- Chaf1b: (TS17, RNA in situ) PMID:12466854
- Ywhag: (TS19, RNA in situ) PMID:16602821
- Flt4: (TS19, RNA in situ) PMID:16602821
- Dusp16: (TS19, RNA in situ) PMID:16602821
- Zic2: (TS15, RNA in situ) PMID:29391420
- Bmper: (TS17, RNA in situ) PMID:19026994
- Cops7b: (TS19, RNA in situ) PMID:16602821
- Epo: (TS12, immunohistochemistry)
- Ccnd1: (TS19, RNA in situ) PMID:16602821
- Trmt9b (tRNA methyltransferase 9B): (TS19, RNA in situ) PMID:16602821
- Stx3: (TS19, RNA in situ) PMID:16602821
- Wnk1: (TS19, RNA in situ) PMID:16602821; (TS17, RNA in situ) PMID:23451271
- Dgcr6: (TS19, RNA in situ) PMID:16602821
- Hoxa1: (TS16, RNA in situ) PMID:15618518; (TS13, RNA in situ) PMID:9053316; 1 more
- Oosp2: (TS19, RNA in situ) PMID:16602821
- Grtp1: (TS19, RNA in situ) PMID:16602821
- Medag: (TS19, RNA in situ) PMID:16602821
- Slco1c1: (TS19, RNA in situ) PMID:16602821
- Rrp1: (TS17, RNA in situ) PMID:12466854
- Sez6: (TS19, RNA in situ) PMID:16602821
- Tpp1: (TS19, RNA in situ) PMID:16602821
- Aph1a: (TS19, RNA in situ) PMID:16602821
- Ube3a (ubiquitin protein ligase E3A): (TS19, RNA in situ) PMID:16602821
- Fgfr2: (TS18, RT-PCR) PMID:11553295; (TS19, RNA in situ) PMID:16602821; 2 more
- Grem2 (gremlin 2, DAN family BMP antagonist): (TS19, RNA in situ) PMID:9639362; (TS19, knock-in reporter) PMID:9639362; 2 more
- Zfp207: (TS19, RNA in situ) PMID:16602821
- Zfp260: (TS16, immunohistochemistry) PMID:16166646
- Foxb1: (TS17, RNA in situ) PMID:15618518; (TS17, knock-in reporter) PMID:9136764; 1 more
- Onecut1: (TS15, RNA in situ) PMID:9441665; (TS17, RNA in situ) PMID:9441665; 2 more
- Bicd2: (TS19, RNA in situ) PMID:16602821
- Btg3: (TS17, RNA in situ) PMID:12466854; (TS19, RNA in situ) PMID:16602821
- Drd2: (TS19, RNA in situ) PMID:8601467; (TS19, RNA in situ) PMID:16602821
- Lamc1: (TS19, RNA in situ) PMID:16602821
- Ifngr2: (TS17, RNA in situ) PMID:12466854
- Drd5: (TS19, RNA in situ) PMID:16602821
- Kcnh2: (TS19, RNA in situ) PMID:14643686; (TS15, RNA in situ) PMID:14643686
- Mir721: (TS19, RNA in situ) PMID:16566924
- Csn3: (TS19, RNA in situ) PMID:16602821
- Rubcn: (TS19, RNA in situ) PMID:16602821
- Egfr: (TS19, RNA in situ) PMID:16602821
- Colgalt2: (TS19, RNA in situ) PMID:16602821
- Csnk1g3: (TS19, RNA in situ) PMID:16602821
- Nras: (TS19, RNA in situ) PMID:16602821
- Tgfb3: (TS19, RNA in situ) PMID:1723948
- Fyn: (TS17, immunohistochemistry)
- Akap10: (TS19, RNA in situ) PMID:16602821
- Cxcl5: (TS19, RNA in situ) PMID:16602821
- Nrip1: (TS17, RNA in situ) PMID:12466854; (TS19, RNA in situ) PMID:16602821
- Ngf: (TS17, immunohistochemistry) PMID:8907554
- Cfap410: (TS17, RNA in situ) PMID:12466854
- Dab1: (TS19, RNA in situ) PMID:16602821
- Ube2g2: (TS17, RNA in situ) PMID:12466854
- Hes6: (TS15, RNA in situ) PMID:11044617; (TS17, RNA in situ) PMID:11044617; 2 more
- Ppp6r2: (TS19, RNA in situ) PMID:16602821
- Slc2a3: (TS19, RNA in situ) PMID:16602821
- Zfhx2 (zinc finger homeobox 2): (TS17, RNA in situ) PMID:15618518; (TS18, RNA in situ) PMID:15618518
- Pdpk1: (TS19, RNA in situ) PMID:16602821
- Cp: (TS19, RNA in situ) PMID:16602821
- Slc19a1: (TS17, RNA in situ) PMID:12466854
- Foxa1: (TS17, RNA in situ) PMID:9415428; (TS17, RNA in situ) PMID:15618518; 2 more
- Fli1: (TS17, RNA in situ) PMID:12466854
- Oasl2: (TS19, RNA in situ) PMID:16602821
- Septin6: (TS19, RNA in situ) PMID:16602821
- Gabrg2 (gamma-aminobutyric acid type A receptor, subunit gamma 2): (TS19, RNA in situ) PMID:16602821
- Aff2: (TS19, RNA in situ) PMID:16602821
- Spink8: (TS19, RT-PCR) PMID:19164599
- Dapk1: (TS19, RNA in situ) PMID:16602821
- Tubb3: (TS17, immunohistochemistry) PMID:17238154; (TS17, immunohistochemistry) PMID:40276653; 21 more
- Smarcad1: (TS16, knock-in reporter) PMID:1489724; (TS16, RNA in situ) PMID:1489724
- Dusp1: (TS19, RNA in situ) PMID:16602821
- Ate1 (arginyltransferase 1): (TS17, knock-in reporter) PMID:12098698
- Wt1: (TS17, RNA in situ) PMID:7805288; (TS18, RNA in situ) PMID:8382938
- Arid3a: (TS17, RNA in situ) PMID:39479525; (TS19, RNA in situ) PMID:39479525
- Atp5pf: (TS17, RNA in situ) PMID:12466854
- Ptch1 (patched 1): (TS15, knock-in reporter) PMID:28263766; (TS15, RNA in situ) PMID:19258013; 4 more
- Zfp386: (TS17, RNA in situ) PMID:15618518
- Rasgrf1: (TS19, RNA in situ) PMID:16602821
- E2f4: (TS19, RNA in situ) PMID:16602821
- Rdh16: (TS19, RT-PCR) PMID:11747070
- Kif1a: (TS17, RNA in situ) PMID:15618518
- Cfdp1: (TS19, RNA in situ) PMID:16602821
- Nckap5l: (TS19, RNA in situ) PMID:16602821
- Med28: (TS15, RNA in situ) PMID:26445504; (TS13, RNA in situ) PMID:26445504; 3 more
- Tph1: (TS19, RNA in situ) PMID:16602821
- Sh3gl2: (TS17, RNA in situ) PMID:10816441
- Emp1: (TS17, immunohistochemistry) PMID:10521561; (TS17, RNA in situ) PMID:10521561
- Atp5if1: (TS19, RNA in situ) PMID:16602821
- Mir92-2: (TS19, RNA in situ) PMID:30578296
- Brdt (bromodomain, testis-specific): (TS19, RNA in situ) PMID:16602821
- Bhlhe22: (TS19, RNA in situ) PMID:16602821
- Ppp1cc: (TS19, RNA in situ) PMID:16602821
- Sall3: (TS17, RNA in situ) PMID:24146773; (TS15, RNA in situ) PMID:24146773; 2 more
- Gna13: (TS19, RNA in situ) PMID:16602821
- Ccl25 (C-C motif chemokine ligand 25): (TS19, RNA in situ) PMID:16602821
- Lypd6: (TS19, RNA in situ) PMID:16602821
- Tmem43: (TS17, RNA in situ) PMID:19026994
- Pacsin3: (TS19, RNA in situ) PMID:16602821
- Chd7: (TS19, RNA in situ) PMID:16602821
- Pacsin1: (TS19, RNA in situ) PMID:16602821
- Bptf: (TS19, RNA in situ) PMID:16602821
- Eno2: (TS19, RNA in situ) PMID:16602821
- Scmh1: (TS17, RNA in situ) PMID:10653359
- Etv3: (TS19, RNA in situ) PMID:16602821
- Pdxdc1: (TS19, RNA in situ) PMID:16602821
- Manf: (TS19, RNA in situ) PMID:16602821
- Khk: (TS19, RNA in situ) PMID:16602821
- Ring1: (TS15, RNA in situ) PMID:9312051; (TS19, RNA in situ) PMID:9312051
- Lss: (TS17, RNA in situ) PMID:12466854; (TS15, RNA in situ) PMID:12466855
- Rnpepl1: (TS19, RNA in situ) PMID:16602821
- Dyrk1a: (TS19, RNA in situ) PMID:16602821; (TS17, RNA in situ) PMID:12466854
- Rhbdl3: (TS19, RNA in situ) PMID:16602821
- Neurod6: (TS19, RNA in situ) PMID:7744035
- Fem1c: (TS19, RNA in situ) PMID:16602821
- Pou3f2: (TS17, RNA in situ) PMID:15618518; (TS17, RNA in situ) PMID:8543156
- Bmi1: (TS19, RNA in situ) PMID:16602821
- Hoxc8: (TS19, immunohistochemistry) PMID:1971213; (TS17, immunohistochemistry) PMID:1971213; 2 more
- Tsc22d1: (TS15, RNA in situ) PMID:24146773; (TS19, RNA in situ) PMID:24146773; 1 more
- Prkar2b: (TS19, RNA in situ) PMID:16602821
- Cntfr: (TS19, RNA in situ) PMID:16602821
- Adarb1: (TS17, RNA in situ) PMID:12466854; (TS19, RNA in situ) PMID:16602821
- Dlx6: (TS19, RNA in situ) PMID:16602821
- Notch2: (TS19, RNA in situ) PMID:7918097; (TS19, RNA in situ) PMID:16602821
- Col15a1: (TS19, immunohistochemistry) PMID:11827796
- Sema6d: (TS19, RNA in situ) PMID:16602821
- Zwint: (TS19, RNA in situ) PMID:16602821
- S1pr3: (TS19, RNA in situ) PMID:16602821
- Fgf9: (TS17, RNA in situ) PMID:10474167
- Sfrp1: (TS19, RNA in situ) PMID:16602821; (TS13, knock-in reporter) PMID:18371946; 1 more
- Agtr1a: (TS19, RNA in situ) PMID:16602821
- Enah: (TS19, RNA in situ) PMID:16602821
- Rgs8: (TS19, RNA in situ) PMID:16602821
- Pou4f1: (TS15, immunohistochemistry) PMID:8645597; (TS18, immunohistochemistry) PMID:36395107
- Ipo8: (TS19, RNA in situ) PMID:16602821
- Sez6l: (TS19, RNA in situ) PMID:16602821
- Lmx1b: (TS17, knock-in reporter) PMID:15562281; (TS17, immunohistochemistry) PMID:31787878; 4 more
- Actc1: (TS19, RNA in situ) PMID:16602821
- Dlx5: (TS19, RNA in situ) PMID:16602821
- Meis3: (TS19, RNA in situ) PMID:18691704; (TS17, RNA in situ) PMID:18691704
- Akt2: (TS19, RNA in situ) PMID:16602821
- Htr1f: (TS19, RNA in situ) PMID:16602821
- Bbc3: (TS19, RNA in situ) PMID:16602821
- Map3k7: (TS18, immunohistochemistry) PMID:12711537
- Nlrp3: (TS19, RNA in situ) PMID:16602821
- Dop1b: (TS17, RNA in situ) PMID:12466854
- Ppfia3: (TS17, RNA in situ) PMID:19026994
- Cxcl12: (TS19, RNA in situ) PMID:10479460; (TS19, RNA in situ) PMID:16602821
- Tgif2: (TS18, RNA in situ) PMID:15618518
- Pcdhb13: (TS17, RT-PCR) PMID:18279309
- Gli2: (TS17, knock-in reporter) PMID:11748151; (TS15, RNA in situ) PMID:9216996; 2 more
- Ppfia4: (TS19, RNA in situ) PMID:16602821
- Cbr1 (carbonyl reductase 1): (TS17, RNA in situ) PMID:12466854
- Hnf1b: (TS13, RNA in situ) PMID:16274963; (TS12, RNA in situ) PMID:16274963
- Dbx1: (TS15, RNA in situ) PMID:1355604; (TS17, RNA in situ) PMID:1355604; 4 more
- Etv4: (TS19, RNA in situ) PMID:12948444; (TS17, knock-in reporter) PMID:12948444; 4 more
- Irx3: (TS13, RNA in situ) PMID:14651936; (TS13, RNA in situ) PMID:9427753; 12 more
- Snca: (TS17, immunohistochemistry) PMID:19885730; (TS19, immunohistochemistry) PMID:19885730
- Sostdc1: (TS19, RNA in situ) PMID:16602821
- Ifrd1: (TS17, RNA in situ) PMID:9722946
- Plk3: (TS19, RNA in situ) PMID:16602821
- Cacng3: (TS19, RNA in situ) PMID:16602821
- Cacng8: (TS19, RNA in situ) PMID:16602821
- Hoxc10: (TS19, RNA in situ) PMID:16495162; (TS19, RNA in situ) PMID:24146773; 5 more
- Prdm6: (TS19, RNA in situ) PMID:19050759
- Dpysl2 (dihydropyrimidinase-like 2): (TS19, RNA in situ) PMID:16602821
- Dixdc1: (TS19, immunohistochemistry) PMID:18629627
- Arfgef3 (ARFGEF family member 3): (TS19, RNA in situ) PMID:16602821
- Akap8: (TS19, RNA in situ) PMID:16602821
- Lhx6: (TS19, RNA in situ) PMID:16602821
- Epha3: (TS19, RNA in situ) PMID:16602821
- Pex14: (TS19, immunohistochemistry) PMID:37311584
- Phox2b: (TS14, RNA in situ) PMID:9374403; (TS16, RNA in situ) PMID:10395784
- Lypd2: (TS19, RNA in situ) PMID:16602821
- Mc3r (melanocortin 3 receptor): (TS19, RNA in situ) PMID:16602821
- Camkk2: (TS19, RNA in situ) PMID:16602821
- Parp2: (TS19, RNA in situ) PMID:16602821
- Ccr8: (TS19, RNA in situ) PMID:16602821
- Aldh1a1: (TS19, RT-PCR) PMID:11747070
- Zfyve19: (TS19, RNA in situ) PMID:16602821
- St3gal5: (TS18, RNA in situ) PMID:11059835
- Bmp7: (TS19, RNA in situ) PMID:16602821
- Dst: (TS15, RNA in situ) PMID:9242412; (TS17, RNA in situ) PMID:9242412
- Tyr: (TS19, RNA in situ) PMID:16602821
- Npy2r: (TS19, RNA in situ) PMID:16602821
- Gprin1: (TS16, RNA in situ) PMID:18729205; (TS18, RNA in situ) PMID:18729205
- Smo: (TS17, immunohistochemistry) PMID:34486668; (TS13, immunohistochemistry) PMID:34486668; 1 more
- Dgkg: (TS19, RNA in situ) PMID:16602821
- Dgcr8: (TS19, RNA in situ) PMID:16602821
- Kcnh6: (TS15, RNA in situ) PMID:14643686; (TS19, RNA in situ) PMID:14643686
- Foxd3: (TS13, RNA in situ) PMID:9767163; (TS19, RNA in situ) PMID:16602821; 3 more
- Ephb3: (TS19, RNA in situ) PMID:16602821
- Cacna2d2: (TS19, RNA in situ) PMID:16602821
- Mrpl49: (TS19, RNA in situ) PMID:16602821
- Nfia: (TS19, RNA in situ) PMID:24146773; (TS17, RNA in situ) PMID:15618518
- Bax: (TS19, RNA in situ) PMID:16602821
- Odc1: (TS19, RNA in situ) PMID:16602821
- Neurog3: (TS17, RNA in situ) PMID:10677506
- Sema5a: (TS19, RNA in situ) PMID:16602821
- Nhlh2: (TS15, RNA in situ) PMID:24146773; (TS19, RNA in situ) PMID:24146773; 2 more

Structure: future spinal cord
Identifier: EMAPA:16092
Parent terms: part of neural ectoderm; part of central nervous system
Child terms with annotated genes: future spinal cord neural plate (157); neural tube (1201); caudal neuropore (21); tail future spinal cord (81); future spinal cord vascular element (5)
